RNA helicase activity
Homo sapiens, miEAA, miRPathDB GO Molecular function mature

microRNAs (8):
- hsa-miR-331-3p
- hsa-miR-505-3p
- hsa-miR-744-5p
- hsa-miR-548at-5p
- hsa-miR-99a-5p
- hsa-let-7b-5p
- hsa-miR-3115
- hsa-miR-92a-3p
